GO term: cardiolipin acyl-chain remodeling
Species: Macaca mulatta
Database: Gene Ontology annotations
Description: Remodeling the acyl chains of premature (de novo synthesized) cardiolipin (1,3-bis(3-phosphatidyl)glycerol), through sequential deacylation and re-acylation reactions, to generate mature cardiolipin containing high-levels of unsaturated fatty acids.
Identifier: GO:0035965
Synonyms: cardiolipin acyl-chain remodelling
Parent terms: is a cardiolipin metabolic process
Aspect: biological process
Evidence codes: IBA biological aspect of ancestor; IEA electronic annotation; ISS sequence or structural similarity

Genes annotated directly (4):
- ABHD18 (abhydrolase domain containing 18): involved in, IBA
- HADHA (hydroxyacyl-CoA dehydrogenase trifunctional multienzyme complex subunit alpha): involved in, IEA
- PLA2G6 (phospholipase A2 group VI): involved in, IBA; IEA
- TAFAZZIN (tafazzin, phospholipid-lysophospholipid transacylase): involved in, IEA; IBA; ISS
